Organism: Homo sapiens
Source: miEAA, miRWalk GO mature

microRNAs (72):
- hsa-miR-195-5p
- hsa-miR-149-5p
- hsa-miR-9-5p
- hsa-miR-23a-3p
- hsa-miR-320a-3p
- hsa-miR-20a-5p
- hsa-miR-27b-3p
- hsa-miR-375-3p
- hsa-miR-103a-3p
- hsa-miR-125a-5p
- hsa-miR-378a-3p
- hsa-miR-148b-3p
- hsa-miR-186-5p
- hsa-miR-92a-3p
- hsa-miR-183-5p
- hsa-miR-455-3p
- hsa-miR-340-5p
- hsa-miR-125b-5p
- hsa-miR-221-3p
- hsa-miR-34a-5p
- hsa-miR-204-5p
- hsa-miR-19b-1-5p
- hsa-miR-494-3p
- hsa-miR-744-5p
- hsa-miR-628-3p
- hsa-miR-19b-3p
- hsa-miR-222-3p
- hsa-miR-342-3p
- hsa-miR-484
- hsa-miR-335-5p
- hsa-miR-1296-5p
- hsa-miR-192-5p
- hsa-miR-423-5p
- hsa-miR-423-3p
- hsa-miR-296-3p
- hsa-miR-10b-5p
- hsa-miR-1-3p
- hsa-miR-181b-5p
- hsa-miR-138-5p
- hsa-miR-940
- hsa-miR-155-5p
- hsa-miR-141-3p
- hsa-miR-24-3p
- hsa-miR-22-3p
- hsa-miR-877-5p
- hsa-let-7b-5p
- hsa-miR-590-3p
- hsa-miR-128-3p
- hsa-miR-181a-5p
- hsa-miR-16-5p
- hsa-miR-193b-3p
- hsa-miR-424-5p
- hsa-miR-133b
- hsa-miR-615-3p
- hsa-miR-19a-3p
- hsa-let-7a-5p
- hsa-miR-218-5p
- hsa-miR-7-5p
- hsa-miR-124-3p
- hsa-miR-21-5p
- hsa-miR-10a-5p
- hsa-miR-100-5p
- hsa-miR-25-3p
- hsa-miR-1226-3p
- hsa-miR-346
- hsa-miR-26b-5p
- hsa-miR-17-5p
- hsa-miR-26a-5p
- hsa-miR-215-5p
- hsa-miR-18a-5p
- hsa-miR-32-5p
- hsa-miR-122-5p

microRNA set: GO0045787 positive regulation of cell cycle
